# L-arginine import across plasma membrane

Organism: Escherichia coli K-12
Source: Gene Ontology annotations
Aspect: biological process
Evidence codes: IDA direct assay; IMP mutant phenotype; ISO sequence orthology; NAS non-traceable author statement

The directed movement of L-arginine from outside of a cell, across the plasma membrane and into the cytosol.

Genes annotated directly (5):
- artI (putative ABC transporter periplasmic binding protein ArtI): involved in, NAS PMID:8801422
- artJ (L-arginine ABC transporter periplasmic binding protein): acts upstream of or within, IMP PMID:8801422 | involved in, NAS PMID:8801422
- artM (L-arginine ABC transporter membrane subunit ArtM): acts upstream of or within, ISO PMID:8801422 | involved in, NAS PMID:8801422
- artP (L-arginine ABC transporter ATP binding subunit): acts upstream of or within, IDA PMID:8801422 | involved in, NAS PMID:8801422
- artQ (L-arginine ABC transporter membrane subunit ArtQ): acts upstream of or within, ISO PMID:8801422 | involved in, NAS PMID:8801422

Complexes and other annotated entities (2):
- Arginine ABC transporter complex, artJ variant: involved in, NAS PMID:8801422
- Arginine ABC transporter complex, artI variant: involved in, NAS PMID:8801422

Identifier: GO:0097638
Synonyms: L-arginine import into cell
Parent terms: is a amino acid import across plasma membrane; is a L-arginine transmembrane transport
